Organism: Homo sapiens
Source: Rat Genome Database disease ontology annotations
Evidence codes: EXP inferred from experiment; IAGP association of genotype and phenotype; ISO sequence orthology

Genes annotated directly (2):
- MSH6 (mutS homolog 6): EXP from CTD; IAGP from ClinVar; IAGP from OMIM; 65 more
- RYR1 (ryanodine receptor 1): IAGP from ClinVar PMID:11709545

Disease: hereditary nonpolyposis colorectal cancer type 5
A Lynch syndrome that has material basis in heterozygous mutation in the MSH6 gene on chromosome 2p16.
Identifier: DOID:0070272
Synonyms: hereditary nonpolyposis colon cancer type 5; HNPCC5; Lynch syndrome 5
Parent terms: is a Lynch syndrome
